Organism: Homo sapiens
Source: DisGeNET, all sources
Class: Disease or Syndrome

Score 0.3 or more (12):
CD46 C3 DGKE CFB CFH IL1B IL6 TNF ALB NQO1 EPO IL1A

Score 0.1 to 0.3 (11):
- CCL2 (C-C motif chemokine ligand 2)
- ADAMTS13 (ADAM metallopeptidase with thrombospondin type 1 motif 13)
- CFI (complement factor I)
- CFHR1 (complement factor H related 1)
- THBD (thrombomodulin)
- CFHR3 (complement factor H related 3)
- MMACHC (metabolism of cobalamin associated C)
- STX2 (syntaxin 2)
- PRDX1 (peroxiredoxin 1)
- STX1A (syntaxin 1A)
- TRIM25 (tripartite motif containing 25)

Score below 0.1, mostly text-mined (87):
VWF, CAPG, RNR2, ST8SIA2, F3, IL10, MTHFR, PCSK5, PLG, CXCL12, TLR4, ZFP36, CXCR4, SH3BP4, MCHR2, ABO, AGT, ANGPT1, ANGPT2, APCS, C3AR1, C4BPA, VPS51, CASP1, CAT,
CD22, CD40LG, CDA, CLU, CPB2, CRK, MAPK14, SLC25A10, EDN1, FABP1, FGF2, FHL1, HLA-DRB1, HMGB1, IFNB1, IL2RA, IL4R, CXCL8, IL18, MATK, MT-CO1, MAPK1, REN, SAA1, SAA2,
CCL4, CCL20, CX3CL1, SPARC, TGFB1, TM7SF2, TP53, WT1, PLA2G7, AIMP2, ST11, GRHPR, LIPG, GRAP2, AHSA1, IL24, NT5C2, CADM1, SUMF2, RNF19A, POLDIP2, HPLH1, DESI1, DBR1, CLEC1B,
A4GALT, NLE1, ACKR3, CFHR5, IL33, AZIN2, SLC35G1, RAB7B, GADL1, MIR126, CCR2, RN7SL263P

Disease: Hemolytic-Uremic Syndrome
UMLS: C0019061
